RGS17 (Homo sapiens): relations recorded in MSigDB transcription factor motif sets

RGS17 has its expression controlled by SP1; STAT1; TCF3.